Phenotype: Rapidly progressive
Species: Homo sapiens
Database: Human Phenotype Ontology gene annotations
Description: Applies to a disease manifestation that quickly increases in scope or severity over the course of time.
Identifier: HP:0003678
Synonyms: Rapid progression; Worsening quickly
Parent terms: is a Progressive

Genes with this phenotype in their diseases (37):
- APOE (apolipoprotein E): Alzheimer disease 3 (OMIM:607822)
- ARHGDIA (Rho GDP dissociation inhibitor alpha): nephrotic syndrome, type 8 (OMIM:615244)
- ATP13A2 (ATPase cation transporting 13A2): Kufor-Rakeb syndrome (OMIM:606693)
- BAG3 (BAG cochaperone 3): myofibrillar myopathy 6 (OMIM:612954)
- BET1 (Bet1 golgi vesicular membrane trafficking protein): muscular dystrophy, congenital, with rapid progression (OMIM:254100)
- C9orf72 (C9orf72-SMCR8 complex subunit): frontotemporal dementia and/or amyotrophic lateral sclerosis 1 (OMIM:105550)
- COQ6 (coenzyme Q6, monooxygenase): familial steroid-resistant nephrotic syndrome with sensorineural deafness (OMIM:614650)
- CRYAB (crystallin alpha B): fatal infantile hypertonic myofibrillar myopathy (OMIM:613869)
- CSF1R (colony stimulating factor 1 receptor): leukoencephalopathy, diffuse hereditary, with spheroids 1 (OMIM:221820)
- DCTN1 (dynactin subunit 1): Perry syndrome (OMIM:168605)
- DNAJC5 (DnaJ heat shock protein family (Hsp40) member C5): ceroid lipofuscinosis, neuronal, 4 (Kufs type) (OMIM:162350)
- DNAJC6 (DnaJ heat shock protein family (Hsp40) member C6): juvenile onset Parkinson disease 19A (OMIM:615528)
- DYSF (dysferlin): distal myopathy with anterior tibial onset (OMIM:606768)
- EPM2A (EPM2A glucan phosphatase, laforin): myoclonic epilepsy of Lafora 1 (OMIM:254780)
- FHL1 (four and a half LIM domains 1): reducing body myopathy 1B (OMIM:300718); myopathy, reducing body, X-linked, early-onset, severe (OMIM:300717)
- GDAP1 (ganglioside induced differentiation associated protein 1): Charcot-Marie-Tooth disease type 4A (OMIM:214400)
- GRN (granulin precursor): neuronal ceroid lipofuscinosis 11 (OMIM:614706)
- HLA-DQB1 (major histocompatibility complex, class II, DQ beta 1): inherited Creutzfeldt-Jakob disease (OMIM:123400)
- LYRM7 (LYR motif containing 7): mitochondrial complex III deficiency nuclear type 8 (OMIM:615838)
- MFSD8 (major facilitator superfamily domain containing 8): neuronal ceroid lipofuscinosis 7 (OMIM:610951)
- NAXE (NAD(P)HX epimerase): encephalopathy, progressive, early-onset, with brain edema and/or leukoencephalopathy, 1 (OMIM:617186)
- NPHS1 (NPHS1 adhesion molecule, nephrin): congenital nephrotic syndrome, Finnish type (OMIM:256300)
- NPHS2 (NPHS2 stomatin family member, podocin): nephrotic syndrome, type 2 (OMIM:600995)
- NR1H4 (nuclear receptor subfamily 1 group H member 4): cholestasis, progressive familial intrahepatic, 5 (OMIM:617049)
- PANK2 (pantothenate kinase 2): pantothenate kinase-associated neurodegeneration (OMIM:234200)
- PEX10 (peroxisomal biogenesis factor 10): peroxisome biogenesis disorder 6A (Zellweger) (OMIM:614870)
- PLA2G6 (phospholipase A2 group VI): autosomal recessive Parkinson disease 14 (OMIM:612953)
- PLEC (plectin): autosomal recessive limb-girdle muscular dystrophy type 2Q (OMIM:613723)
- PLEKHG5 (pleckstrin homology and RhoGEF domain containing G5): neuronopathy, distal hereditary motor, autosomal recessive 4 (OMIM:611067)
- PNKP (polynucleotide kinase 3'-phosphatase): ataxia - oculomotor apraxia type 4 (OMIM:616267)
- POLG (DNA polymerase gamma, catalytic subunit): mitochondrial DNA depletion syndrome 4a (OMIM:203700)
- PRNP (prion protein (Kanno blood group)): Gerstmann-Straussler-Scheinker syndrome (OMIM:137440); inherited Creutzfeldt-Jakob disease (OMIM:123400)
- PSEN1 (presenilin 1): Alzheimer disease 3 (OMIM:607822)
- SCARB2 (scavenger receptor class B member 2): action myoclonus-renal failure syndrome (OMIM:254900)
- SGCG (sarcoglycan gamma): autosomal recessive limb-girdle muscular dystrophy type 2C (OMIM:253700)
- SNCA (synuclein alpha): autosomal dominant Parkinson disease 4 (OMIM:605543)
- TARDBP (TAR DNA binding protein): amyotrophic lateral sclerosis type 10 (OMIM:612069)
